Organism: Arabidopsis thaliana
Source: miEAA, GO Annotations indirect mature

microRNAs (3):
ath-miR398b-3p, ath-miR398c-3p, ath-miR398a-3p

microRNA set: removal of superoxide radicals (GO:0019430)
